SMAD binding
Gallus gallus, Gene Ontology annotations

Binding to a SMAD signaling protein.

Identifier: GO:0046332
Parent terms: is a protein binding
Child terms with annotated genes: co-SMAD binding (4); I-SMAD binding (16); R-SMAD binding (14)
Aspect: molecular function
Evidence codes: IBA biological aspect of ancestor; IEA electronic annotation; ISA sequence alignment

Genes annotated directly (4):
- SMURF2 (SMAD specific E3 ubiquitin protein ligase 2): enables, IBA; IEA
- HIPK2 (homeodomain interacting protein kinase 2): enables, IBA; IEA
- ATVR1 (serine/threonine-protein kinase receptor): enables, IBA; IEA; ISA PMID:10885742
- ACVRL1 (activin A receptor like type 1): enables, IBA

Genes annotated directly: enables, IEA (23):
- CREB3L1 (cAMP responsive element binding protein 3 like 1)
- DDX5 (DEAD-box helicase 5)
- DAB2 (DAB adaptor protein 2)
- ACVR1B (activin A receptor type 1B)
- YY2 (YY2 transcription factor)
- RANBP3L (RAN binding protein 3 like)
- BMPR1B (bone morphogenetic protein receptor type 1B)
- IPO7 (importin 7)
- TGFBRAP1 (transforming growth factor beta receptor associated protein 1)
- CTNNB1 (catenin beta 1)
- COL1A2 (collagen type I alpha 2 chain)
- MEF2A (myocyte enhancer factor 2A)
- TCF12 (transcription factor 12)
- ZMIZ1 (zinc finger MIZ-type containing 1)
- STUB1 (STIP1 homology and U-box containing protein 1)
- PURA (purine rich element binding protein A)
- SNW1 (SNW domain containing 1)
- SMAD2 (SMAD family member 2)
- DROSHA (drosha ribonuclease III)
- BMPR1A (bone morphogenetic protein receptor type 1A)
- AXIN1 (axin 1)
- LOC769000 (mothers against decapentaplegic homolog 2-like)
- FERMT2 (fermitin family member 2)

Genes annotated directly: enables, IEA; IBA (4):
SKI, SKIL, A0A8V0YA64, SKOR1

Further genes annotated to more specific terms (21):
ANKRD1, AXIN2, FOS, GATA4, JUN, LDLRAD4, LOC112530287, LOC121108244, PAX6, PMEPA1, RANBP3, RGCC, SMAD10, SMAD3, SMAD4, SMAD5, SMAD6, SMAD7, SMAD7B, SMAD9, TRIM33
